# pseudouridine synthase activity

Organism: Bos taurus
Source: Gene Ontology annotations
Aspect: molecular function
Evidence codes: IBA biological aspect of ancestor; IEA electronic annotation; ISS sequence or structural similarity

Catalysis of the reaction: a uridine in RNA = a pseudouridine in RNA. Conversion of uridine in an RNA molecule to pseudouridine by rotation of the C1'-N-1 glycosidic bond of uridine in RNA to a C1'-C5.

Genes annotated directly (1):
- PUS7 (pseudouridine synthase 7): enables, IEA; IBA; ISS; ISS (part of mRNA pseudouridine synthesis; directly positively regulates mRNA splicing, via spliceosome; directly positively regulates mRNA 3'-end processing)

Genes annotated directly: enables, IEA; IBA (4):
RPUSD4, RPUSD3, RPUSD1, PUS7L

Genes annotated directly: enables, IEA (8):
- DKC1 (dyskerin pseudouridine synthase 1)
- PUS1 (pseudouridine synthase 1)
- PUS10 (pseudouridine synthase 10)
- PUS3 (pseudouridine synthase 3)
- PUSL1 (pseudouridine synthase like 1)
- RPUSD2 (RNA pseudouridine synthase domain containing 2)
- TRUB1 (TruB pseudouridine synthase family member 1)
- TRUB2 (TruB pseudouridine synthase family member 2)

Identifier: GO:0009982
Parent terms: is a intramolecular transferase activity
Child terms with annotated genes: tRNA pseudouridine synthase activity (10); rRNA pseudouridine synthase activity (1)
